# regulated exocytosis

Organism: Danio rerio
Source: Gene Ontology annotations
Aspect: biological process
Evidence codes: IBA biological aspect of ancestor

A process of exocytosis in which soluble proteins and other substances are initially stored in secretory vesicles for later release. It is found mainly in cells that are specialized for secreting products such as hormones, neurotransmitters, or digestive enzymes rapidly on demand.

Genes annotated directly: involved in, IBA (8):
syngr2b rab11fip2 tmem79b rab11fip5a rab11fip5b tmem79a rab11fip1b syngr1b

Further genes annotated to more specific terms (28):
cadpsb, syt2b, snap23.1, stxbp1a, rasef2, syt11b, snap25a, otofa, syt7b, syt7a, snap47, cplx1, snapin, snap25b, snap23.2, sdf4, cadpsa, snap29, cadps2, syt5b, syt1a, syt13, rims3, sv2a, syt11a,
clnk, syt2a, dchs1b

Identifier: GO:0045055
Synonyms: regulated secretory pathway
Parent terms: is a exocytosis
Child terms with annotated genes: synaptic vesicle exocytosis (23); calcium-ion regulated exocytosis (9); leukocyte degranulation (1)
